# metanephric nephron tubule formation

Organism: Homo sapiens
Source: Gene Ontology annotations
Aspect: biological process
Evidence codes: IEA electronic annotation; ISS sequence or structural similarity

The developmental process pertaining to the initial formation of a metanephric nephron tubule from unspecified parts. A metanephric nephron tubule is an epithelial tube that is part of a nephron in the metanephros.

Genes annotated directly (4):
- PAX2 (paired box 2): involved in, ISS
- PAX8 (paired box 8): involved in, ISS; IEA
- SOX8 (SRY-box transcription factor 8): involved in, ISS
- SOX9 (SRY-box transcription factor 9): involved in, ISS

Identifier: GO:0072289
Parent terms: is a nephron tubule formation; is a metanephric tubule formation; part of metanephric nephron tubule morphogenesis
